Compound: 2'-Hydroxychalcone
Species: Homo sapiens
Database: DSigDB
Evidence: PubChem bioassay activity

Targets (8):
- ABHD5 (abhydrolase domain containing 5, lysophosphatidic acid acyltransferase)
- EHMT2 (euchromatic histone lysine methyltransferase 2): Potency 44.6684 uM
- GMNN (geminin DNA replication inhibitor): Potency 20.5962 uM
- IL1B (interleukin 1 beta)
- NFE2L2 (NFE2 like bZIP transcription factor 2): Potency 3.6626 uM
- PLIN5 (perilipin 5)
- TDP1 (tyrosyl-DNA phosphodiesterase 1): Potency 10.3225 uM
- VDR (vitamin D receptor): Potency 14.1254 uM; Potency 17.7828 uM; Potency 23.7781 uM
